Organism: Homo sapiens
Source: CellMarker 2.0 (part 8 of 9)
Tissue: Fetal kidney
Condition: normal

Marker genes, continued:
- SLC27A5 (solute carrier family 27 member 5): single-cell sequencing (PMID 30093597)
- SLC2A3: single-cell sequencing (PMID 30093597)
- SLC2A4RG (SLC2A4 regulator): single-cell sequencing (PMID 30093597)
- SLC30A7: single-cell sequencing (PMID 30093597)
- SLC35A3: single-cell sequencing (PMID 30093597)
- SLC35D4: single-cell sequencing (PMID 30093597)
- SLC35E1: single-cell sequencing (PMID 30093597)
- SLC35E2B: single-cell sequencing (PMID 30093597)
- SLC35E3: single-cell sequencing (PMID 30093597)
- SLC35H1: single-cell sequencing (PMID 30093597)
- SLC37A1: single-cell sequencing (PMID 30093597)
- SLC38A1: single-cell sequencing (PMID 30093597)
- SLC38A10 (solute carrier family 38 member 10): single-cell sequencing (PMID 30093597)
- SLC38A2: single-cell sequencing (PMID 30093597)
- SLC39A1: single-cell sequencing (PMID 30093597)
- SLC39A10: single-cell sequencing (PMID 30093597)
- SLC39A7 (solute carrier family 39 member 7): single-cell sequencing (PMID 30093597)
- SLC39A8: single-cell sequencing (PMID 30093597)
- SLC3A2: single-cell sequencing (PMID 30093597)
- SLC41A1: single-cell sequencing (PMID 30093597)
- SLC44A2 (solute carrier family 44 member 2 (CTL2 blood group)): single-cell sequencing (PMID 30093597)
- SLC4A10: single-cell sequencing (PMID 30093597)
- SLC4A4: single-cell sequencing (PMID 30093597)
- SLC50A1: single-cell sequencing (PMID 30093597)
- SLC5A3: single-cell sequencing (PMID 30093597)
- SLC5A5: single-cell sequencing (PMID 30093597)
- SLC66A3: reported as PQLC3; single-cell sequencing (PMID 30093597)
- SLC6A6: single-cell sequencing (PMID 30093597)
- SLC71A1 (solute carrier family 71 member 1): single-cell sequencing (PMID 30093597)
- SLC75A1: single-cell sequencing (PMID 30093597)
- SLC7A5: single-cell sequencing (PMID 30093597)
- SLC7A6: single-cell sequencing (PMID 30093597)
- SLC7A6OS (solute carrier family 7 member 6 opposite strand): single-cell sequencing (PMID 30093597)
- SLC9A8: single-cell sequencing (PMID 30093597)
- SLCO3A1: single-cell sequencing (PMID 30093597)
- SLCO4C1: single-cell sequencing (PMID 30093597)
- SLF1: single-cell sequencing (PMID 30093597)
- SLFN12L: single-cell sequencing (PMID 30093597)
- SLFN13: single-cell sequencing (PMID 30093597)
- SLFN5: single-cell sequencing (PMID 30093597)
- SLK: single-cell sequencing (PMID 30093597)
- SLMAP: single-cell sequencing (PMID 30093597)
- SLTM: single-cell sequencing (PMID 30093597)
- SLU7: single-cell sequencing (PMID 30093597)
- SLX1A: single-cell sequencing (PMID 30093597)
- SLX4IP: single-cell sequencing (PMID 30093597)
- SLX9: reported as FAM207A; single-cell sequencing (PMID 30093597)
- SMAD2 (SMAD family member 2): single-cell sequencing (PMID 30093597)
- SMAD3: single-cell sequencing (PMID 30093597)
- SMAD7: single-cell sequencing (PMID 30093597)
- SMAP1: single-cell sequencing (PMID 30093597)
- SMAP2: single-cell sequencing (PMID 30093597)
- SMARCA2: single-cell sequencing (PMID 30093597)
- SMARCA4: single-cell sequencing (PMID 30093597)
- SMARCA5: single-cell sequencing (PMID 30093597)
- SMARCAD1: single-cell sequencing (PMID 30093597)
- SMARCC1: single-cell sequencing (PMID 30093597)
- SMARCC2: single-cell sequencing (PMID 30093597)
- SMARCD1: single-cell sequencing (PMID 30093597)
- SMARCD2: single-cell sequencing (PMID 30093597)
- SMARCE1: single-cell sequencing (PMID 30093597)
- SMC1A: single-cell sequencing (PMID 30093597)
- SMC2: single-cell sequencing (PMID 30093597)
- SMC3 (structural maintenance of chromosomes 3): single-cell sequencing (PMID 30093597)
- SMC4: single-cell sequencing (PMID 30093597)
- SMC5: single-cell sequencing (PMID 30093597)
- SMC6: single-cell sequencing (PMID 30093597)
- SMCHD1: single-cell sequencing (PMID 30093597)
- SMDT1: single-cell sequencing (PMID 30093597)
- SMG1: single-cell sequencing (PMID 30093597)
- SMG6: single-cell sequencing (PMID 30093597)
- SMIM10L1: single-cell sequencing (PMID 30093597)
- SMIM15: single-cell sequencing (PMID 30093597)
- SMIM19: single-cell sequencing (PMID 30093597)
- SMIM26: reported as LINC00493; single-cell sequencing (PMID 30093597)
- SMIM7: single-cell sequencing (PMID 30093597)
- SMIM8: single-cell sequencing (PMID 30093597)
- SMKR1: single-cell sequencing (PMID 30093597)
- SMN1 (survival of motor neuron 1, telomeric): single-cell sequencing (PMID 30093597)
- SMN2: single-cell sequencing (PMID 30093597)
- SMNDC1: single-cell sequencing (PMID 30093597)
- SMPD1: single-cell sequencing (PMID 30093597)
- SMPD4: single-cell sequencing (PMID 30093597)
- SMPDL3B: single-cell sequencing (PMID 30093597)
- SMU1: single-cell sequencing (PMID 30093597)
- SMYD2: single-cell sequencing (PMID 30093597)
- SMYD3: single-cell sequencing (PMID 30093597)
- SMYD4: single-cell sequencing (PMID 30093597)
- SNAI3: single-cell sequencing (PMID 30093597)
- SNAP29: single-cell sequencing (PMID 30093597)
- SNAP47: single-cell sequencing (PMID 30093597)
- SND1: single-cell sequencing (PMID 30093597)
- SNF8: single-cell sequencing (PMID 30093597)
- SNHG15: single-cell sequencing (PMID 30093597)
- SNHG21: single-cell sequencing (PMID 30093597)
- SNHG32: reported as C6orf48; single-cell sequencing (PMID 30093597)
- SNHG7: single-cell sequencing (PMID 30093597)
- SNHG8: single-cell sequencing (PMID 30093597)
- SNHG9: single-cell sequencing (PMID 30093597)
- SNIP1: single-cell sequencing (PMID 30093597)
- SNRK: single-cell sequencing (PMID 30093597)
- SNRNP200: single-cell sequencing (PMID 30093597)
- SNRNP25: single-cell sequencing (PMID 30093597)
- SNRNP40: single-cell sequencing (PMID 30093597)
- SNRNP70: single-cell sequencing (PMID 30093597)
- SNRPA: single-cell sequencing (PMID 30093597)
- SNRPA1: single-cell sequencing (PMID 30093597)
- SNRPB: single-cell sequencing (PMID 30093597)
- SNRPB2: single-cell sequencing (PMID 30093597)
- SNRPC: single-cell sequencing (PMID 30093597)
- SNRPD1: single-cell sequencing (PMID 30093597)
- SNRPD2: single-cell sequencing (PMID 30093597)
- SNRPD3: single-cell sequencing (PMID 30093597)
- SNRPE: single-cell sequencing (PMID 30093597)
- SNRPF: single-cell sequencing (PMID 30093597)
- SNRPG: single-cell sequencing (PMID 30093597)
- SNRPN: single-cell sequencing (PMID 30093597)
- SNU13 (small nuclear ribonucleoprotein 13): single-cell sequencing (PMID 30093597)
- SNW1: single-cell sequencing (PMID 30093597)
- SNX10: single-cell sequencing (PMID 30093597)
- SNX14: single-cell sequencing (PMID 30093597)
- SNX17: single-cell sequencing (PMID 30093597)
- SNX20: single-cell sequencing (PMID 30093597)
- SNX3: single-cell sequencing (PMID 30093597)
- SOAT2: single-cell sequencing (PMID 30093597)
- SOCS1: single-cell sequencing (PMID 30093597)
- SOCS2: single-cell sequencing (PMID 30093597)
- SOCS3: single-cell sequencing (PMID 30093597)
- SOCS4 (suppressor of cytokine signaling 4): single-cell sequencing (PMID 30093597)
- SOCS7: single-cell sequencing (PMID 30093597)
- SOD1: single-cell sequencing (PMID 30093597)
- SON (SON DNA and RNA binding protein): single-cell sequencing (PMID 30093597)
- SORL1: single-cell sequencing (PMID 30093597)
- SOS2: single-cell sequencing (PMID 30093597)
- SP100: single-cell sequencing (PMID 30093597)
- SP110: single-cell sequencing (PMID 30093597)
- SP140: single-cell sequencing (PMID 30093597)
- SP140L: single-cell sequencing (PMID 30093597)
- SP3: single-cell sequencing (PMID 30093597)
- SPAG1: single-cell sequencing (PMID 30093597)
- SPAG7: single-cell sequencing (PMID 30093597)
- SPARC: single-cell sequencing (PMID 30093597)
- SPATA13: single-cell sequencing (PMID 30093597)
- SPATA2: single-cell sequencing (PMID 30093597)
- SPCS1: single-cell sequencing (PMID 30093597)
- SPCS2: single-cell sequencing (PMID 30093597)
- SPCS3: single-cell sequencing (PMID 30093597)
- SPECC1L: single-cell sequencing (PMID 30093597)
- SPG7: single-cell sequencing (PMID 30093597)
- SPIRE2: single-cell sequencing (PMID 30093597)
- SPN: single-cell sequencing (PMID 30093597)
- SPOCK2: single-cell sequencing (PMID 30093597)
- SPON1: single-cell sequencing (PMID 30093597)
- SPON2: single-cell sequencing (PMID 30093597)
- SPOP: single-cell sequencing (PMID 30093597)
- SPOUT1: reported as C9orf114; single-cell sequencing (PMID 30093597)
- SPPL2A: single-cell sequencing (PMID 30093597)
- SPRING1: reported as C12orf49; single-cell sequencing (PMID 30093597)
- SPRTN: single-cell sequencing (PMID 30093597)
- SPRY1: single-cell sequencing (PMID 30093597)
- SPSB3: single-cell sequencing (PMID 30093597)
- spt8: reported as SEP9; single-cell sequencing (PMID 30093597)
- SPTAN1: single-cell sequencing (PMID 30093597)
- SPTBN1: single-cell sequencing (PMID 30093597)
- SPTLC1 (serine palmitoyltransferase long chain base subunit 1): single-cell sequencing (PMID 30093597)
- SPTSSB: single-cell sequencing (PMID 30093597)
- SPTY2D1 (SPT2 chromatin protein domain containing 1): single-cell sequencing (PMID 30093597)
- SQOR: reported as SQRDL; single-cell sequencing (PMID 30093597)
- SQSTM1: single-cell sequencing (PMID 30093597)
- SRA1: single-cell sequencing (PMID 30093597)
- SREK1: single-cell sequencing (PMID 30093597)
- SREK1IP1: single-cell sequencing (PMID 30093597)
- SRFBP1: single-cell sequencing (PMID 30093597)
- SRGN (serglycin): single-cell sequencing (PMID 30093597)
- SRI: single-cell sequencing (PMID 30093597)
- SRM: single-cell sequencing (PMID 30093597)
- SRP14: single-cell sequencing (PMID 30093597)
- SRP19: single-cell sequencing (PMID 30093597)
- SRP54: single-cell sequencing (PMID 30093597)
- SRP68: single-cell sequencing (PMID 30093597)
- SRP72 (signal recognition particle 72): single-cell sequencing (PMID 30093597)
- SRP9: single-cell sequencing (PMID 30093597)
- SRPK1: single-cell sequencing (PMID 30093597)
- SRPK2: single-cell sequencing (PMID 30093597)
- SRPRA: single-cell sequencing (PMID 30093597)
- SRPRB: single-cell sequencing (PMID 30093597)
- SRRM1 (serine and arginine repetitive matrix 1): single-cell sequencing (PMID 30093597)
- SRRM2: single-cell sequencing (PMID 30093597)
- SRRT: single-cell sequencing (PMID 30093597)
- SRSF1: single-cell sequencing (PMID 30093597)
- SRSF10: single-cell sequencing (PMID 30093597)
- SRSF11 (serine and arginine rich splicing factor 11): single-cell sequencing (PMID 30093597)
- SRSF2: single-cell sequencing (PMID 30093597)
- SRSF3: single-cell sequencing (PMID 30093597)
- SRSF4: single-cell sequencing (PMID 30093597)
- SRSF5: single-cell sequencing (PMID 30093597)
- SRSF6: single-cell sequencing (PMID 30093597)
- SRSF7: single-cell sequencing (PMID 30093597)
- SRSF8 (serine and arginine rich splicing factor 8): single-cell sequencing (PMID 30093597)
- SRSF9 (serine and arginine rich splicing factor 9): single-cell sequencing (PMID 30093597)
- SS18: single-cell sequencing (PMID 30093597)
- SS18L2: single-cell sequencing (PMID 30093597)
- SSB: single-cell sequencing (PMID 30093597)
- SSBP1: single-cell sequencing (PMID 30093597)
- SSBP3: single-cell sequencing (PMID 30093597)
- SSBP4: single-cell sequencing (PMID 30093597)
- SSH2: single-cell sequencing (PMID 30093597)
- SSNA1: single-cell sequencing (PMID 30093597)
- SSR1: single-cell sequencing (PMID 30093597)
- SSR2: single-cell sequencing (PMID 30093597)
- SSR3: single-cell sequencing (PMID 30093597)
- SSR4: single-cell sequencing (PMID 30093597)
- SSRP1: single-cell sequencing (PMID 30093597)
- SSU72: single-cell sequencing (PMID 30093597)
- ST13: single-cell sequencing (PMID 30093597)
- ST3GAL1: single-cell sequencing (PMID 30093597)
- ST3GAL4: single-cell sequencing (PMID 30093597)
- ST3GAL5: single-cell sequencing (PMID 30093597)
- ST6GALNAC6: single-cell sequencing (PMID 30093597)
- ST8SIA4: single-cell sequencing (PMID 30093597)
- STAG1: single-cell sequencing (PMID 30093597)
- STAG2: single-cell sequencing (PMID 30093597)
- STAG3 (STAG3 cohesin complex component): single-cell sequencing (PMID 30093597)
- STAMBP: single-cell sequencing (PMID 30093597)
- STAMBPL1: single-cell sequencing (PMID 30093597)
- STAP1: single-cell sequencing (PMID 30093597)
- STARD10: single-cell sequencing (PMID 30093597)
- STARD3: single-cell sequencing (PMID 30093597)
- STARD3NL (STARD3 N-terminal like): single-cell sequencing (PMID 30093597)
- STARD7: single-cell sequencing (PMID 30093597)
- STAT2: single-cell sequencing (PMID 30093597)
- STAT3 (signal transducer and activator of transcription 3): single-cell sequencing (PMID 30093597)
- STAT4: single-cell sequencing (PMID 30093597)
- STAT5B: single-cell sequencing (PMID 30093597)
- STAT6: single-cell sequencing (PMID 30093597)
- STAU1: single-cell sequencing (PMID 30093597)
- STAU2: single-cell sequencing (PMID 30093597)
- STIM1: single-cell sequencing (PMID 30093597)
- STIM2: single-cell sequencing (PMID 30093597)
- STIP1: single-cell sequencing (PMID 30093597)
- STK10: single-cell sequencing (PMID 30093597)
- STK16: single-cell sequencing (PMID 30093597)
- STK17A (serine/threonine kinase 17a): single-cell sequencing (PMID 30093597)
- STK17B: single-cell sequencing (PMID 30093597)
- STK24: single-cell sequencing (PMID 30093597)
- STK25: single-cell sequencing (PMID 30093597)
- STK26 (serine/threonine kinase 26): single-cell sequencing (PMID 30093597)
- STK38: single-cell sequencing (PMID 30093597)
- STK39: single-cell sequencing (PMID 30093597)
- STK4: single-cell sequencing (PMID 30093597)
- STMP1: reported as C7orf73; single-cell sequencing (PMID 30093597)
- STN1: reported as OBFC1; single-cell sequencing (PMID 30093597)
- STOM: single-cell sequencing (PMID 30093597)
- STOML2: single-cell sequencing (PMID 30093597)
- STRAP: single-cell sequencing (PMID 30093597)
- STRIP1: single-cell sequencing (PMID 30093597)
- STT3A: single-cell sequencing (PMID 30093597)
- STT3B: single-cell sequencing (PMID 30093597)
- STUB1 (STIP1 homology and U-box containing protein 1): single-cell sequencing (PMID 30093597)
- STX10 (syntaxin 10): single-cell sequencing (PMID 30093597)
- STX16: single-cell sequencing (PMID 30093597)
- STX17: single-cell sequencing (PMID 30093597)
- STX18: single-cell sequencing (PMID 30093597)
- STX4: single-cell sequencing (PMID 30093597)
- STX5: single-cell sequencing (PMID 30093597)
- STX8: single-cell sequencing (PMID 30093597)
- STXBP2: single-cell sequencing (PMID 30093597)
- STXBP3: single-cell sequencing (PMID 30093597)
- STXBP5: single-cell sequencing (PMID 30093597)
- SUB1: single-cell sequencing (PMID 30093597)
- SUCLG1: single-cell sequencing (PMID 30093597)
- SUCLG2 (succinate-CoA ligase GDP-forming subunit beta): single-cell sequencing (PMID 30093597)
- SUCO: single-cell sequencing (PMID 30093597)
- SUDS3: single-cell sequencing (PMID 30093597)
- SUGP2: single-cell sequencing (PMID 30093597)
- SUGT1: single-cell sequencing (PMID 30093597)
- SULT1B1: single-cell sequencing (PMID 30093597)
- SUMF2: single-cell sequencing (PMID 30093597)
- SUMO1: single-cell sequencing (PMID 30093597)
- SUMO2: single-cell sequencing (PMID 30093597)
- SUMO3: single-cell sequencing (PMID 30093597)
- SUN2 (Sad1 and UNC84 domain containing 2): single-cell sequencing (PMID 30093597)
- SUPT16H: single-cell sequencing (PMID 30093597)
- SUPT20H: single-cell sequencing (PMID 30093597)
- SUPT3H: single-cell sequencing (PMID 30093597)
- SUPT4H1: single-cell sequencing (PMID 30093597)
- SUPT5H: single-cell sequencing (PMID 30093597)
- SUPT7L (SPT7 like, STAGA complex subunit gamma): single-cell sequencing (PMID 30093597)
- SURF1: single-cell sequencing (PMID 30093597)
- SURF2: single-cell sequencing (PMID 30093597)
- SURF4: single-cell sequencing (PMID 30093597)
- SUZ12: single-cell sequencing (PMID 30093597)
- SVIL: single-cell sequencing (PMID 30093597)
- SVIP: single-cell sequencing (PMID 30093597)
- SYAP1: single-cell sequencing (PMID 30093597)
- SYF2 (SYF2 pre-mRNA splicing factor): single-cell sequencing (PMID 30093597)
- SYNCRIP (synaptotagmin binding cytoplasmic RNA interacting protein): single-cell sequencing (PMID 30093597)
- SYNE1: single-cell sequencing (PMID 30093597)
- SYNE2: single-cell sequencing (PMID 30093597)
- SYNGAP1: single-cell sequencing (PMID 30093597)
- SYNJ2: single-cell sequencing (PMID 30093597)
- SYNM: single-cell sequencing (PMID 30093597)
- SYNRG: single-cell sequencing (PMID 30093597)
- SYPL1: single-cell sequencing (PMID 30093597)
- SYS1: single-cell sequencing (PMID 30093597)
- SYTL1: single-cell sequencing (PMID 30093597)
- SYTL2 (synaptotagmin like 2): single-cell sequencing (PMID 30093597)
- SYTL3 (synaptotagmin like 3): single-cell sequencing (PMID 30093597)
- SZRD1: single-cell sequencing (PMID 30093597)
- TACC1: single-cell sequencing (PMID 30093597)
- TADA3: single-cell sequencing (PMID 30093597)
- TAF10: single-cell sequencing (PMID 30093597)
- TAF11: single-cell sequencing (PMID 30093597)
- TAF12 (TATA-box binding protein associated factor 12): single-cell sequencing (PMID 30093597)
- TAF15: single-cell sequencing (PMID 30093597)
- TAF1D (TATA-box binding protein associated factor, RNA polymerase I subunit D): single-cell sequencing (PMID 30093597)
- TAF3: single-cell sequencing (PMID 30093597)
- TAF6L: single-cell sequencing (PMID 30093597)
- TAF7: single-cell sequencing (PMID 30093597)
- TAF9: single-cell sequencing (PMID 30093597)
- TAFAZZIN: reported as TAZ; single-cell sequencing (PMID 30093597)
- TAGAP: single-cell sequencing (PMID 30093597)
- TAGLN2: single-cell sequencing (PMID 30093597)
- TALDO1: single-cell sequencing (PMID 30093597)
- TAMALIN: reported as GRASP; single-cell sequencing (PMID 30093597)
- TANC2: single-cell sequencing (PMID 30093597)
- TANGO6 (transport and golgi organization 6 homolog): single-cell sequencing (PMID 30093597)
- TANK: single-cell sequencing (PMID 30093597)
- TAOK3: single-cell sequencing (PMID 30093597)
- TAP1: single-cell sequencing (PMID 30093597)
- TAP2: single-cell sequencing (PMID 30093597)
- TAPBP: single-cell sequencing (PMID 30093597)
- TAPBPL: single-cell sequencing (PMID 30093597)
- TARDBP: single-cell sequencing (PMID 30093597)
- TARS1: reported as TARS; single-cell sequencing (PMID 30093597)
- TARS2: single-cell sequencing (PMID 30093597)
- TASOR2: reported as FAM208B; single-cell sequencing (PMID 30093597)
- TATDN1: single-cell sequencing (PMID 30093597)
- TAX1BP1 (Tax1 binding protein 1): single-cell sequencing (PMID 30093597)
- TBC1D1: single-cell sequencing (PMID 30093597)
- TBC1D10A: single-cell sequencing (PMID 30093597)
- TBC1D10C: single-cell sequencing (PMID 30093597)
- TBC1D19: single-cell sequencing (PMID 30093597)
- TBC1D23: single-cell sequencing (PMID 30093597)
- TBC1D25: single-cell sequencing (PMID 30093597)
- TBC1D2B: single-cell sequencing (PMID 30093597)
- TBC1D31 (TBC1 domain family member 31): single-cell sequencing (PMID 30093597)
- TBC1D5: single-cell sequencing (PMID 30093597)
- TBCA (tubulin folding cofactor A): single-cell sequencing (PMID 30093597)
- TBCB: single-cell sequencing (PMID 30093597)
- TBCC: single-cell sequencing (PMID 30093597)
- TBCD: single-cell sequencing (PMID 30093597)
- TBK1: single-cell sequencing (PMID 30093597)
- TBPL1: single-cell sequencing (PMID 30093597)
- TBX21: single-cell sequencing (PMID 30093597)
- TC2N (tandem C2 domains, nuclear): single-cell sequencing (PMID 30093597)
- TCAF2: single-cell sequencing (PMID 30093597)
- TCEA1: single-cell sequencing (PMID 30093597)
- TCEAL8: single-cell sequencing (PMID 30093597)
- TCERG1 (transcription elongation regulator 1): single-cell sequencing (PMID 30093597)
- TCF25: single-cell sequencing (PMID 30093597)
- TCF7 (transcription factor 7): single-cell sequencing (PMID 30093597)
- TCIRG1: single-cell sequencing (PMID 30093597)
- TCOF1: single-cell sequencing (PMID 30093597)
- TCP1: single-cell sequencing (PMID 30093597)
- TCP11L2: single-cell sequencing (PMID 30093597)
- TCTA: single-cell sequencing (PMID 30093597)
- TCTN3: single-cell sequencing (PMID 30093597)
- TDG: single-cell sequencing (PMID 30093597)
- TDP1: single-cell sequencing (PMID 30093597)
- TECR: single-cell sequencing (PMID 30093597)
- TELO2: single-cell sequencing (PMID 30093597)
- TENT4B: reported as PAPD5; single-cell sequencing (PMID 30093597)
- TENT5C: reported as FAM46C; single-cell sequencing (PMID 30093597)
- TERF1: single-cell sequencing (PMID 30093597)
- TERF2IP: single-cell sequencing (PMID 30093597)
- TES: single-cell sequencing (PMID 30093597)
- TESPA1: single-cell sequencing (PMID 30093597)
- TET2: single-cell sequencing (PMID 30093597)
- TEX264: single-cell sequencing (PMID 30093597)
- TEX30: single-cell sequencing (PMID 30093597)
- TFAM: single-cell sequencing (PMID 30093597)
- TFB1M: single-cell sequencing (PMID 30093597)
- TFDP1: single-cell sequencing (PMID 30093597)
- TFDP2 (transcription factor Dp-2): single-cell sequencing (PMID 30093597)
- TFG: single-cell sequencing (PMID 30093597)
- TFIP11: single-cell sequencing (PMID 30093597)
- TGFB1: single-cell sequencing (PMID 30093597)
- TGFBR3: single-cell sequencing (PMID 30093597)
- TGIF2: single-cell sequencing (PMID 30093597)
- TGOLN2: single-cell sequencing (PMID 30093597)
- TGS1 (trimethylguanosine synthase 1): single-cell sequencing (PMID 30093597)
- THAP1: single-cell sequencing (PMID 30093597)
- THAP12: reported as PRKRIR; single-cell sequencing (PMID 30093597)
- THAP5: single-cell sequencing (PMID 30093597)
- THEM4: single-cell sequencing (PMID 30093597)
- THEM6: single-cell sequencing (PMID 30093597)
- THEMIS: single-cell sequencing (PMID 30093597)
- THEMIS2: single-cell sequencing (PMID 30093597)
- THOC2: single-cell sequencing (PMID 30093597)
- THOC3: single-cell sequencing (PMID 30093597)
- THOC5: single-cell sequencing (PMID 30093597)
- THOC7: single-cell sequencing (PMID 30093597)
- THRAP3: single-cell sequencing (PMID 30093597)
- THUMPD1: single-cell sequencing (PMID 30093597)
- THUMPD3: single-cell sequencing (PMID 30093597)
- THUMPD3-AS1: single-cell sequencing (PMID 30093597)
- THYN1: single-cell sequencing (PMID 30093597)
- TIAL1: single-cell sequencing (PMID 30093597)
- TICAM1: single-cell sequencing (PMID 30093597)
- TIE1: single-cell sequencing (PMID 30093597)
- TIFA: single-cell sequencing (PMID 30093597)
- TIGIT: single-cell sequencing (PMID 30093597)
- TIMCC: single-cell sequencing (PMID 30093597)
- TIMM10: single-cell sequencing (PMID 30093597)
- TIMM13: single-cell sequencing (PMID 30093597)
- TIMM17A: single-cell sequencing (PMID 30093597)
- TIMM17B: single-cell sequencing (PMID 30093597)
- TIMM50: single-cell sequencing (PMID 30093597)
- TIMM8B: single-cell sequencing (PMID 30093597)
- TINF2: single-cell sequencing (PMID 30093597)
- TIPARP: single-cell sequencing (PMID 30093597)
- TIPARP-AS1: single-cell sequencing (PMID 30093597)
- TIPIN: single-cell sequencing (PMID 30093597)
- TIPRL: single-cell sequencing (PMID 30093597)
- TJAP1: single-cell sequencing (PMID 30093597)
- TKT: single-cell sequencing (PMID 30093597)
- TKTL1: single-cell sequencing (PMID 30093597)
- TLCD1: single-cell sequencing (PMID 30093597)
- TLE1: single-cell sequencing (PMID 30093597)
- TLE4: single-cell sequencing (PMID 30093597)
- TLE5: reported as AES; single-cell sequencing (PMID 30093597)
- TLK2: single-cell sequencing (PMID 30093597)
- TLN1: single-cell sequencing (PMID 30093597)
- TLNRD1: reported as MESDC1; single-cell sequencing (PMID 30093597)
- TM2D1: single-cell sequencing (PMID 30093597)
- TM2D3: single-cell sequencing (PMID 30093597)
- TM7SF3: single-cell sequencing (PMID 30093597)
- TM9SF2: single-cell sequencing (PMID 30093597)
- TMA16: single-cell sequencing (PMID 30093597)
- TMA7: single-cell sequencing (PMID 30093597)
- TMBIM1: single-cell sequencing (PMID 30093597)
- TMBIM4: single-cell sequencing (PMID 30093597)
- TMBIM6: single-cell sequencing (PMID 30093597)
- TMC6: single-cell sequencing (PMID 30093597)
- TMC8: single-cell sequencing (PMID 30093597)
- TMCO1: single-cell sequencing (PMID 30093597)
- TMED1: single-cell sequencing (PMID 30093597)
- TMED10: single-cell sequencing (PMID 30093597)
- TMED2: single-cell sequencing (PMID 30093597)
- TMED3 (transmembrane p24 trafficking protein 3): single-cell sequencing (PMID 30093597)
- TMED4 (transmembrane p24 trafficking protein 4): single-cell sequencing (PMID 30093597)
- TMED9: single-cell sequencing (PMID 30093597)
- TMEM101: single-cell sequencing (PMID 30093597)
- TMEM106B: single-cell sequencing (PMID 30093597)
- TMEM107: single-cell sequencing (PMID 30093597)
- TMEM109: single-cell sequencing (PMID 30093597)
- TMEM119: single-cell sequencing (PMID 30093597)
- TMEM120B: single-cell sequencing (PMID 30093597)
- TMEM126A: single-cell sequencing (PMID 30093597)
- TMEM128: single-cell sequencing (PMID 30093597)
- TMEM131: single-cell sequencing (PMID 30093597)
- TMEM131L: reported as KIAA0922; single-cell sequencing (PMID 30093597)
- TMEM134: single-cell sequencing (PMID 30093597)
- TMEM141: single-cell sequencing (PMID 30093597)
- TMEM14B (transmembrane protein 14B): single-cell sequencing (PMID 30093597)
- TMEM156: single-cell sequencing (PMID 30093597)
- TMEM160: single-cell sequencing (PMID 30093597)
- TMEM161A: single-cell sequencing (PMID 30093597)
- TMEM165: single-cell sequencing (PMID 30093597)
- TMEM167A: single-cell sequencing (PMID 30093597)
- TMEM167B: single-cell sequencing (PMID 30093597)
- TMEM170A: single-cell sequencing (PMID 30093597)
- TMEM171: single-cell sequencing (PMID 30093597)
- TMEM175: single-cell sequencing (PMID 30093597)
- TMEM179B: single-cell sequencing (PMID 30093597)
- TMEM18: single-cell sequencing (PMID 30093597)
- TMEM181: single-cell sequencing (PMID 30093597)
- TMEM184B: single-cell sequencing (PMID 30093597)
- TMEM185B: single-cell sequencing (PMID 30093597)
- TMEM204: single-cell sequencing (PMID 30093597)
- TMEM208: single-cell sequencing (PMID 30093597)
- TMEM218: single-cell sequencing (PMID 30093597)
- TMEM222: single-cell sequencing (PMID 30093597)
- TMEM230: single-cell sequencing (PMID 30093597)
- TMEM243: single-cell sequencing (PMID 30093597)
- TMEM248 (transmembrane protein 248): single-cell sequencing (PMID 30093597)
- TMEM250 (transmembrane protein 250): reported as C9orf69; single-cell sequencing (PMID 30093597)
- TMEM256: single-cell sequencing (PMID 30093597)
- TMEM258: single-cell sequencing (PMID 30093597)
- TMEM263: single-cell sequencing (PMID 30093597)
- TMEM41A: single-cell sequencing (PMID 30093597)
- TMEM43: single-cell sequencing (PMID 30093597)
- TMEM50A (transmembrane protein 50A): single-cell sequencing (PMID 30093597)
- TMEM59: single-cell sequencing (PMID 30093597)
- TMEM63A: single-cell sequencing (PMID 30093597)
- TMEM64: single-cell sequencing (PMID 30093597)
- TMEM71: single-cell sequencing (PMID 30093597)
- TMEM87A: single-cell sequencing (PMID 30093597)
- TMEM9B: single-cell sequencing (PMID 30093597)
- TMF1: single-cell sequencing (PMID 30093597)
- TMIGD2: single-cell sequencing (PMID 30093597)
- TMOD3: single-cell sequencing (PMID 30093597)
- TMPO: single-cell sequencing (PMID 30093597)
- TMPRSS3: single-cell sequencing (PMID 30093597)
- TMSB10: single-cell sequencing (PMID 30093597)
- TMUB1: single-cell sequencing (PMID 30093597)
- TMX1 (thioredoxin related transmembrane protein 1): single-cell sequencing (PMID 30093597)
- TMX2: single-cell sequencing (PMID 30093597)
- TMX4: single-cell sequencing (PMID 30093597)
- TNFAIP3: single-cell sequencing (PMID 30093597)
- TNFAIP8: single-cell sequencing (PMID 30093597)
- TNFRSF10A: single-cell sequencing (PMID 30093597)
- TNFRSF14: single-cell sequencing (PMID 30093597)
- TNFRSF18: single-cell sequencing (PMID 30093597)
- TNFRSF1B (TNF receptor superfamily member 1B): single-cell sequencing (PMID 30093597)
- TNFRSF25: single-cell sequencing (PMID 30093597)
- TNFRSF4: single-cell sequencing (PMID 30093597)
- TNFRSF9: single-cell sequencing (PMID 30093597)
- TNFSF10 (TNF superfamily member 10): single-cell sequencing (PMID 30093597)
- TNFSF11: single-cell sequencing (PMID 30093597)
- TNFSF12 (TNF superfamily member 12): single-cell sequencing (PMID 30093597)
- TNFSF14: single-cell sequencing (PMID 30093597)
- TNIK: single-cell sequencing (PMID 30093597)
- TNIP1 (TNFAIP3 interacting protein 1): single-cell sequencing (PMID 30093597)
- TNIP2: single-cell sequencing (PMID 30093597)
- TNKS: single-cell sequencing (PMID 30093597)
- TNKS2: single-cell sequencing (PMID 30093597)
- TNRC6A: single-cell sequencing (PMID 30093597)
- TNRC6B: single-cell sequencing (PMID 30093597)
- TNRC6C (trinucleotide repeat containing adaptor 6C): single-cell sequencing (PMID 30093597)
- TOB2 (transducer of ERBB2, 2): single-cell sequencing (PMID 30093597)
- TOE1: single-cell sequencing (PMID 30093597)
- TOGARAM2: reported as FAM179A; single-cell sequencing (PMID 30093597)
- TOMM20: single-cell sequencing (PMID 30093597)
- TOMM22: single-cell sequencing (PMID 30093597)
- TOMM5: single-cell sequencing (PMID 30093597)
- TOMM7: single-cell sequencing (PMID 30093597)

Cell type: Natural killer T (NKT) cell, Fetal kidney
Cell Ontology: CL:0000623
Papers: Single-cell transcriptomes from human kidneys reveal the cellular identity of renal tumors. Science (New York, N.Y.) 2018 (PMID 30093597)
